FTSJ3 (Homo sapiens): relations recorded in MSigDB transcription factor motif sets

FTSJ3 has its expression controlled by MAFG; NF1; NFE2L1; NFE2L2; NRF1; SP1; YY1.